DisGeNET Gene-Disease Associations
Organism: Homo sapiens
Source: Harmonizome
Gene-disease associations sourced from curated repositories, GWAS catalogues, animal models and the scientific literature

FRAS1, FREM1, FREM2 (Marles Greenberg Persaud Syndrome)
COL25A1, FPGT-TNNI3K, LOC105378803, TNNI3K (Cardiac Conduction Disease With Or Without Dilated Cardiomyopathy)
LAGE3, OSGEP, TP53RK, TPRKB, WDR73, ZNF592 (Galloway-Mowat Syndrome)
PGAP3, PIGG, PIGO, PIGV, PIGY, PYURF (Hyperphosphatasia)
BAX, BCL2, MMP1 (Fibrous Bands)
CNBP, MTUS1, RPS19 (Decreased Erythroid Precursor Production)
EXT1 (Necrotizing Lymphadenitis)
LMNA (Hutchinson-Gilford Progeria Syndrome, Atypical)
MET (Tibia, Bowing Of, With Pseudarthrosis And Pectus Excavatum)
COLQ, DOK7, FGFR3, G6PD, UBL4A (Deficiency Of Acetylcholinesterase)
APOA1 (Arcus Senilis, Bilateral)
JAK3, PTPN1 (Malignant Tumor Of Mediastinum)
ARSA, EPM2A, ISCA2, NHLRC1, PSAP (Vegetative State)
MT-CO2, PTGS2 (Bladder Hyperplasia)
DEFB103A, DEFB103B, DEFB109B, EFS, PLXNA2, THBS1 (Keratitis Caused By Infection)
MMACHC, PRDX1 (Methylmalonic Acidemia; An organic acidemia that involves an accumulation of methylmalonic acid in the blood. (Human Disease Ontology, DOID_14749))
EDN1, SMURF1, SMURF2, WWP1 (Prostate Cancer Metastatic To Bone)
PTPN11, RAF1 (Cleft Leaflet Of Mitral Valve)
HIF1A, LPL (Renal Abscess)
FIP1L1, PDGFRA (Loeffler'S Endocarditis)
CSF3 (Childhood Acute Myeloid Leukemia In Remission)
APC, CTNNB1 (Malignant Odontogenic Tumor)
PTCH1, PTCH2, SUFU (Sella Turcica, Bridged)
BRAF, FLT3LG, FSCN2, HMGB1 (Intracranial Melanoma)
CFD, MMP1 (Fusiform Aneurysm)
EGFR (Pineal Parenchymal Tumor Of Intermediate Differentiation)
AKT1, EGFR, PIK3CA, PTEN (Proteus-Like Syndrome (Disorder))
HMGA2 (Endometrial Polyp Benign)
BRAF (Childhood Brain Stem Glioma)
SS18, SSX1, SYT1 (Synovial Sarcoma, Epithelioid Cell)
